# MSpapaapa

Organism: Caenorhabditis elegans
Source: WormBase anatomy annotations

embryonic cell

Genes expressed here (2):
- egl-18 (Putative transcription factor egl-18): WBPaper00004833
- elt-6 (Transcription factor elt-6): WBPaper00004833

Genes expressed here: enriched, WBPaper00061340 (300):
air-2, algn-13, algn-7, alkb-8, arrd-4, atf-2, B0244.9, B0285.3, B0310.6, B0507.1, B0564.2, bam-2, brd-1, brf-1, bub-1, C01G10.15, C04A2.15, C05D10.4, C05D9.9, C06B8.7, C14B1.2, C14B9.2, C15C7.6, C25E10.11, C25F6.6,
C29E4.12, C37A5.7, C40A11.6, C45B11.6, C50F2.2, C51E3.10, C54E4.4, cars-1, cdc-14, cdc-25.1, cdh-3, cdk-1, ced-11, cest-17, citk-2, cks-1, clc-4, clec-187, cmt-1, col-99, cpsf-2, crld-1, ctf-8, ctps-1, cus-2,
cutl-11, cutl-28, cya-1, cyn-10, D1086.5, dex-1, dnj-27, dnj-28, dot-1.4, dph-1, eak-4, EEED8.2, eef-2, efl-3, egc-1, egl-44, egl-46, eng-1, enpl-1, ergi-1, erh-2, exc-7, exo-1, F01F1.15, F07C4.11,
F09F9.3, F14B4.1, F17A9.4, F19F10.1, F23A7.4, F26E4.7, F26F2.8, F26F4.8, F28B4.4, F28F5.4, F35D11.4, F35E8.2, F38B6.3, F40F4.7, F40G9.15, F41E7.9, F44E2.4, F46C3.7, F49B2.6, F49E11.2, F53B2.5, F53B3.3, F53H1.4, F54C9.3, F54E7.9,
F54F11.1, F55A4.7, F56B3.11, F56C9.8, F56D2.2, F56D2.3, fbxb-21, fbxb-30, fbxc-33, fbxl-2, fig-1, fipr-8, frm-2, fzr-1, gadr-3, gfl-1, gla-3, gpa-15, grl-11, gst-25, H20J04.6, ham-1, hil-2, hil-3, hil-5,
him-10, his-24, his-3, his-31, his-32, his-60, hlh-2, hlh-3, hlh-6, hmg-20, hsp-3, hst-3.2, ina-1, irld-17, JC8.4, JC8.7, jtr-1, K01C8.2, K06B4.4, K06H7.2, K07B1.4, K08E4.2, K08F4.3, K10D3.4, K11D12.12,
K11G12.6, kbp-2, knl-2, kup-1, lat-1, latd-1, lgc-27, lido-7, lin-17, lon-2, M163.1, M163.7, M199.7, magu-2, mcm-4, memb-1, mig-13, mis-12, mob-3, mpst-3, msh-6, msrp-7, mtig-1, mut-7, mzt-1,
nac-2, ndc-80, nhr-103, nhr-136, nhr-162, nhr-173, nhr-42, nhr-49, nhr-56, nhr-66, npr-22, npr-8, nsph-4.1, nsph-4.2, ntl-2.2, ogdh-2, pdi-1, pdi-3, pdi-6, pha-4, pif-1, pir-1, plk-1, plpr-1, plx-2,
pole-2, polk-1, pqn-25, pqn-88, pros-1, ptrg-1, pygo-1, R05D3.8, R05D7.7, R05G6.3, R05G6.9, R07B1.9, R09D1.12, R12B2.2, R12B2.3, R12E2.8, ran-3, rba-1, rbg-3, rbm-3.2, rfc-2, rfc-3, rig-3, rmh-2, rom-1,
sas-6, sdz-1, sfxn-1.5, sgo-1, shc-2, ska-1, ska-3, sma-4, smf-1, smrn-1, snx-27, sod-4, spd-5, src-2, srz-79, sws-1, sym-2, T02C1.2, T02E9.5, T06C12.14, T09A12.1, T09A12.8, T09F3.4, T10F2.2, T12G3.4,
T14G8.3, T15H9.5, T19C9.8, T19H12.6, T25E12.16, T27E4.5, T27F7.12, T28F4.4, tag-151, tag-52, tbc-6, tbck-1, trm-2A, trpp-4, tsp-13, tsp-16, tsp-17, ugt-57, ugt-64, unc-116, W04A8.3, W09D6.1, wapl-1, wrm-1, Y34D9A.7,
Y39F10C.1, Y47G6A.31, Y49E10.10, Y50D4B.2, Y51H7C.10, Y54G9A.9, Y59C2A.2, Y61A9LA.7, Y62F5A.9, Y66D12A.24, Y69A2AR.28, Y71A12B.8, Y73F8A.13, Y82E9BR.19, Y9D1A.1, Y9D1A.2, zig-4, ZK1053.3, ZK512.1, ZK643.2, ZK836.3, ZK863.8, ZK899.2, zmp-2, ztf-11

Identifier: WBbt:0006627
Parent terms: is a embryonic cell
